GO term: centriole replication
Species: Drosophila melanogaster
Database: Gene Ontology annotations
Description: The cell cycle process in which a daughter centriole is formed perpendicular to an existing centriole. An immature centriole contains a ninefold radially symmetric array of single microtubules; mature centrioles consist of a radial array of nine microtubule triplets, doublets, or singlets depending upon the species and cell type. Duplicated centrioles also become the ciliary basal body in cells that form cilia during G0.
Identifier: GO:0007099
Synonyms: centriole duplication
Parent terms: is a cell cycle process; is a centriole assembly; part of centrosome duplication
Child terms with annotated genes: centriole elongation (4)
Aspect: biological process
Evidence codes: IBA biological aspect of ancestor; IDA direct assay; IEA electronic annotation; IMP mutant phenotype; ISS sequence or structural similarity

Genes annotated directly (25):
- stg (string): involved in, IMP PMID:10613895
- Cnb (Centrobin): involved in, IEA; ISS; IBA
- ana2 (anastral spindle 2): involved in, IMP PMID:18798690; IDA PMID:20123993
- cnn (centrosomin): involved in, IDA PMID:17709428
- ana1 (anastral spindle 1): involved in, IMP PMID:18798690
- Rcd1 (Reduction in Cnn dots 1): involved in, IMP PMID:18798690
- SAK (Sak kinase): involved in, IMP PMID:16326102; IMP PMID:17475495; IMP PMID:18798690; IDA PMID:21145506
- emb (embargoed): involved in, IMP PMID:18798690
- Sas-6 (Spindle assembly abnormal 6): involved in, IMP PMID:17475495; IMP PMID:18798690; IDA PMID:20123993; IBA
- Cep135 (Centrosomal protein 135kDa): involved in, IMP PMID:18798690
- CG13526 (uncharacterized protein): involved in, IBA
- ana3 (anastral spindle 3): involved in, IMP PMID:18798690; IBA
- Rcd5 (Reduction in Cnn dots 5): involved in, IMP PMID:18798690
- asl (asterless): involved in, IMP PMID:18798690; IMP PMID:18854586
- CG17493 (uncharacterized protein): involved in, IBA
- CG31802 (uncharacterized protein): involved in, IBA
- CCT6 (Chaperonin containing TCP1 subunit 6): involved in, IMP PMID:18798690
- Rcd4 (Reduction in Cnn dots 4): involved in, IMP PMID:18798690
- Myb (Myb oncogene-like): involved in, IMP PMID:18798690
- Pp2A-29B (Protein phosphatase 2A at 29B): involved in, IMP PMID:21987638
- mts (microtubule star): involved in, IMP PMID:21987638
- Cp110 (Centriolar coiled coil protein 110kDa): involved in, IEA; IBA
- Cam (Calmodulin): involved in, IMP PMID:18798690; IMP PMID:25031429
- Sas-4 (Spindle assembly abnormal 4): involved in, IMP PMID:16814722; IMP PMID:17475495; IMP PMID:18798690
- Rcd2 (Reduction in Cnn dots 2): involved in, IMP PMID:18798690

Further genes annotated to more specific terms (2):
- CG10137 (uncharacterized protein)
- Cep97 (Centrosomal protein 97kDa)
